GGT7 (Homo sapiens): relations recorded in MSigDB transcription factor motif sets

GGT7 has its expression controlled by E4F1; ELF2; ELK1; ETS1; ETS2; ETV7; GABPA; GABPB2; VDR.